Regulator: HOXD13 (homeobox D13)
Species: Homo sapiens
Database: RegNetwork

Targets (5):
- FHL1 (four and a half LIM domains 1)
- MEIS1 (Meis homeobox 1)
- SMAD1 (SMAD family member 1)
- SMAD2 (SMAD family member 2)
- SMAD5 (SMAD family member 5)
